PD139638
Homo sapiens, Probes & Drugs

Targets (4):
- F13A1 (coagulation factor XIII A chain): covalent; biochemical pActivity 6.22
- TGM1 (transglutaminase 1): biochemical pActivity 5.02
- TGM2 (transglutaminase 2): covalent; biochemical pActivity 6.85
- TGM3 (transglutaminase 3): covalent
